mmu-miR-363
Mus musculus, miRecords validated targets

Validated targets (2):
- Tbx3 (T-box 3): PMID 21256124
- Hand2 (heart and neural crest derivatives expressed 2): PMID 21256124
